Organism: Homo sapiens
Source: Harmonizome dataset DISEASES Text-mining Gene-Disease Association Evidence Scores
Set type: disease
Association: gene-disease associations from automated text-mining of biomedical literature
Measurement: association by text-mining

Genes (1644):
KLK3, AR, BRCA1, BRCA2, TP53, FOLH1, TMPRSS2, PTEN, ACP3, GNRH1, ESR1, AKT1, ERBB2, KLK2, PGR, CDH1, WFDC2, ZNF135, AMACR, EGFR, CASP3, GSTP1, BAX, GP5, CCND1,
IGF1, CDKN2A, MMP2, MLH1, IGFBP3, BIRC5, ESR2, PSCA, ALPP, ALPG, VEGFA, ALPL, MMP9, CD44, MTOR, SRD5A2, MSH2, CDKN1A, RNASEL, AFP, HRAS, SHC4, PTGS2, GRP, CHGA,
TGFB1, SMUG1, TNFSF10, PLAU, MSH6, MSMB, ELAC2, SHBG, PCNA, PARP1, TAS1R3, BCR, STAT3, EZH2, BCL2L1, HIF1A, ETV1, SRC, HPN, CASP8, MUC16, ANXA5, KRAS, TIPARP, GRPR,
GSTA1, HOXB13, PDPN, PIK3CA, GSTA2, CYP17A1, TOP1, GSTA4, CASP9, TERT, CD4, GSTA3, MDM2, JUN, MSLN, NRAS, CSH2, MUC1, DCAF6, CDH2, IL6, CSH1, VDR, KRT7, IGF1R,
AKR1C3, RASSF1, FOLR1, CD6, CCNB1, CDK2, CDKN1B, NKX3-1, KLK4, HLA-A, BCL2, PSAT1, ETV4, FN1, RB1, CHEK2, GP6, MSR1, ERBB3, XIAP, INHA, HDAC9, HSD17B1P1, ERCC1, ID1,
PMS2, CXCL12, KLK6, PROM1, FGF2, MAEA, IGFBP2, RAD51C, CD34, RAD51, FASN, CYP1A1, ABCB1, GSTM1, CSF2, CYP1B1, CDK4, TIMP2, FOXA1, JAZF1, BARD1, TNF, SLC45A3, ARID1A, CAV1,
PDZD2, IGF2, EPCAM, CSAD, STX1A, KLK1, WT1, KRT20, MMP7, ATM, IL2, GSTT4, GSTT1, ENO2, CTNNB1, HSP90AA1, VEGFC, MET, PTHLH, TNS1, H3-3B, H3-3A, SGO1, CLDN3, FHIT,
H3-7, UGT2B17, CD82, TGFBR2, DNTT, FOS, HLA-C, HSD3B1, HBA1, UGT2B15, HBA2, GNRHR, TRPM8, KLF6, DNMT3B, CALB2, FGFR2, PALB2, SKP2, MKI67, TRPC6, FASLG, AKT2, ALB, KRT8,
DAB2IP, SPP1, STEAP1, EDNRA, ETV5, DNMT1, KLK5, HSD17B2, FSHR, FGF1, CDK1, GGN, KLK10, CXCL8, SST, HLA-B, LGALS1, IGHV3-30, CORIN, GDF15, BMI1, EPHA2, UGT2B11, ZEB1, PLG,
FLT1, NCOA2, SRD5A1, NANOG, CYP19A1, H2AX, SPINK1, XRCC1, ERBB4, CLDN4, KRT18, TYMP, SPOP, CD86, FOXP3, MAP9, UGT2B10, NOTCH1, INS, CTSD, MIR145, BECN1, LEP, GNRH2, DAB2,
SMAD4, KRT5, KDR, THBS1, PEBP1, SPDEF, SUZ12, ABCG2, B4GALT5, FGF7, OR2AG1, RPS6KB1, FOLR2, ST14, SLC2A1, HSPA4, SOX2, HDAC1, HNF1B, TWIST1, CTLA4, IGFBP1, MCM7, RPSA, PAX8,
EIF3A, TIMP1, CYP3A43, MAPK3, EGR1, CTRL, CLU, JPT1, LAP3, GAPDH, SYP, MNX1, CLEC3B, RARB, TPD52, TSPO, SMAD2, CDC25C, DKK3, HSD17B6, CDX2, OR51E2, NCAM1, MYC, ANKRD11,
MIR21, TIMP3, ACTB, DIRAS3, PAK6, CTSB, F2, BSG, ACTG1, AGR2, GLIPR1, ESRRA, CD24, GPER1, CRISP3, ZHX2, PAEP, CHEK1, CCNE1, F8, GLI1, HBEGF, LOX, MMP14, AURKA,
SOD2, UBE3A, FST, MIR221, NBPF10, TNFRSF11B, NDRG1, KLK14, ALOX12, KLK11, TMEFF2, SCN10A, PPIG, PLK1, AKR1C1, DAPK1, BCL2L11, KLKB1, AKR1C2, MTA1, ERCC2, SEBOX, HSD3B2, FGF8, ID3,
NFKBIA, ANXA2, PRL, MIB1, TGFB2, AMHR2, COL18A1, LGALS3, EIF4EBP1, CDH13, PMS1, ANXA3, SPON2, DICER1, EIF2AK3, HLA-G, ZNF217, PXN, WNT5A, SMAD3, UBE2C, MAP2K4, MCAM, XRCC2, ALOX15B,
SLC5A5, RNASEH2A, FGFR1, HPGDS, TXNL1, IFNA1, CXCR4, MMP1, YBX1, BGLAP, E2F3, EDN1, DIABLO, IL1B, ILK, MIR100, WWOX, PRSS8, HSD17B3, HNF4A, HGF, FOXO1, DACH1, GADD45A, ELK4,
S100P, TRPV6, XRCC3, HPR, SPAM1, PPARG, YY1, NCOR1, HGFAC, PTGER4, EAF2, SLC10A1, SFN, ETS1, CCL2, NR3C1, SULT2A1, AZGP1, PNMA2, FOXL2, CRP, IDO1, CREB1, AKAP13, DNMT3A,
CA9, SALL4, AHR, MIR214, SFRP1, CDK6, HPSE, BIRC2, AURKB, TGFB3, PPP2R1A, MTHFR, L1CAM, GPX1, KLK15, AREG, PTGS1, FKBP4, SLC35A2, HSD17B1, CCND2, EBAG9, SPINT1, SDC1, HMGA2,
CCNA1, CSN1S1, FKBP5, IL1A, CSF1R, HMGN2P46, TNFRSF10B, MME, IGFBP5, GLB1, COMT, DKK1, RUNX2, LYVE1, LMTK2, SPA17, TYMS, KLK7, PMEPA1, PSG9, NPS, PRKDC, B2M, ERG, EIF3H,
FADD, RAC1, NCOA4, TSPY1, CASP7, KLRK1, EPB41L3, INSL3, HYAL1, RAC3, BMP6, VCAN, HP, SHH, ALCAM, VAV3, RELA, MSH3, CDC6, LPAR2, NUTM2A, TF, LDAH, KLK13, ZEB2,
PDE5A, PHB1, PTOV1, SFRP4, MFGE8, RBM3, ESRRG, MIR203A, FOXM1, CSF3, GJA1, KISS1, CALCA, NRP1, PAK1, ABCC3, XPR1, NOL7, HSP90B1, CYP1A2, GOLM1, SLC10A2, STAT1, KRT14, FILIP1L,
ID4, GPRC6A, TOP2A, TBX1, PARVA, PRKN, BUB1B, PRRC2A, JAK2, TXNL4B, CD68, PTPA, TNFSF11, MIR146A, OPCML, ODC1, MIR96, ANGPT2, SLPI, MMP26, HOXC6, JAG1, PTN, STAT5A, TSPY3,
TSPY10, PLOD2, BIRC3, TICAM2, GHRH, AKT3, WDR77, TPBG, MAPK8, CYP27B1, KPNA2, RUBCNL, CD247, CYP3A4, EZR, EEF1A2, CYP24A1, CD27, EEF1A1, ANGPT1, IL10, CALD1, MIF, NME2, MIR222,
NCOA1, GIPC1, POU5F1B, POU5F1, PDGFD, HIC1, ICAM1, GPX4, ALDH1A1, CCN1, SULT1E1, IBSP, DUSP10, HOXA10, HSD17B4, ANXA1, SERPINE1, GPX3, TSG101, CTBP2, NME1-NME2, PDCD4, ERAS, XRCC6, PAX2,
ITGA2, EMSY, HES6, BMP4, FGFR4, NBPF8, SPARC, HDAC3, TLR4, SRY, TFPI2, JUND, RAD50, TAP1, EPHB2, DPH1, YWHAE, OR51E1, KRT19, HAS3, ZFYVE9, IFT122, MTDH, BMP7, ASAH1,
CXCR2, MGAT5, LCK, PELP1, CARD17P, CADM1, SP1, FGD1, POMC, CDC25A, PKN1, ETS2, SCGB2A1, SOX9, KAT5, TGFBR1, DDIT3, SSTR2, SERPINB1, BUB1, TNC, PIWIL1, STS, GSK3B, SMARCA5,
RALA, CDH11, GPX5, STK11, CDC42, NTM, NTS, NGF, RECK, DLG1, PRLR, DROSHA, MXI1, XPO1, KITLG, HOXD3, NR0B1, PTH, BAG1, GLI2, KISS1R, LHCGR, CLDN7, ANG, CAT,
SRSF1, CTCF, WFDC1, GREB1, KLK8, CREM, BAK1, ANO7, PDGFRB, TXN, MDK, TTR, RAB25, MYBL2, NOTCH4, RELB, BRMS1, AMBP, NOG, BRMS1L, UPRT, TWNK, CHD1, E2F4, EIF4E,
AMD1, CALR, CXCL14, SULF1, F3, HOXA11, ASXL1, TNFAIP8, CD9, MCRIP2, CXCL1, REEP5, NACC1, PKM, PTPN11, RMI2, ATG5, CDC42SE2, MIR31, RFX6, TNK2, PTPN12, LNPEP, MMP3, SPRY4,
TBP, FBLN1, B3GAT1, NOTCH3, LMX1A, GPC3, NGFR, PIDD1, SERPINA2, TRIM27, MIRLET7C, BMP2, ADAM9, PRKD1, SLC16A3, CTNND1, PIN1, GNB1L, THEMIS2, TG, SULT1A1, MBTPS1, PAX1, FLT4, ESRRB,
CD80, EFNA1, SSTR1, ALKBH3, HAS2, STARD7, CSF1, SNAI2, IGFBP6, EPHB4, ERCC5, TRHDE, PRF1, STMN1, XPC, TLR9, ARV1, CHKA, EDNRB, TDRD1, UGT1A1, ERV3-1, PTPRD, TAGLN, CYP2B6,
NR2C2, IGFBP7, TMF1, ZFHX3, FSCN1, ST6GAL1, PCCA, BTC, KLF4, NR5A1, HDAC2, CDKN1C, BRIP1, TP73, HDAC6, ABCC1, TNFRSF10D, CEACAM1, ANXA4, SMARCE1, GPANK1, CCR2, PIK3CB, MRPL36, PPP2R1B,
TCEAL7, GZMB, LTF, IL24, SYNPO2, ENG, FGF3, AIFM1, COL1A2, KLF5, PITX2, MCM2, MEAF6, MIR32, ALOX5, PIP, ATAD3A, ROCK1, SPHK1, ATF3, CCNA2, RRM2, CHFR, RMI1, PRDX1,
AMH, HMGA1, PTTG1, SERPINB6, PCSK6, SIRT1, SEMA4D, INSR, NME1, SENP1, FRZB, FHL2, FTH1, CCNE2, MICA, ATF7IP, MUC4, MRE11, JAK1, AKR1C4, TFRC, IL4, MTMR12, CYP2C8, GNRHR2,
SEC14L2, CXCR1, NES, CD83, SOCS3, FTL, DLL1, UPK3A, APAF1, LGALS4, DECR1, IRS1, NR1I2, SPRY1, RUNX3, CDK12, DAP, MAP4, PGF, NR2F2, MID2, SERPINA5, CTSS, SOX4, CAVIN1,
BST1, PIK3R1, OCIAD1, GRN, CCNB2, PHF13, CDAN1, CD276, KDM1A, SEMG1, TARP, ELAVL1, FBXW7, CTSL, FOXA2, TOPBP1, CD40, PDGFRA, CTCFL, REPS2, CSTA, UGT1A8, CTAG2, PIP5KL1, CCR5,
NUTM2B, SPAG9, CANT1, CASP2, CCL5, PPIA, WNT3A, PRDX3, KLK9, F2R, ACSL3, COL4A5, PIWIL2, TNFRSF1A, TFF3, S100A9, ANPEP, FABP5, STIP1, HSPD1, RARS1, ITGB1, ONECUT3, FGFR3, MC1R,
TGM4, SMO, ATAD2, SLC43A1, KHDRBS1, DNAH8, CYP2R1, SOX1, SLC31A1, PAGE4, TNFRSF10A, SNCG, LRIG1, APOA1, LEF1, HPGD, KLF10, TLR3, SERPINC1, CFLAR, ANP32CP, CYGB, SDC2, NKX2-1, DHFR,
MPIG6B, MCM5, STAR, IL3, SELENOS, WAPL, PDGFB, ROCK1P1, MECOM, AXL, LGALS7, UBE2S, TGFBR3, FOSL1, EREG, PINX1, GLO1, CUZD1, UGT1A9, EMP2, RPS6, PIK3CG, BNC2, VGLL3, SERPINB5,
ARSH, STEAP3, PLAGL1, PLXNA3, SLC16A4, CHAD, PTCH1, ARID3B, POLD1, DMRT1, AXIN2, CCND3, STEAP2, HDAC4, TMCC1, CHMP2A, IFNA2, DHRS9, ENO1, KRT4, RACK1, PIP5K1A, RSF1, CASP5, E2F5,
GNMT, POLE, IHH, NBR1, ANXA2R, EPHX1, BAD, MGP, SOX17, ENPP2, MT1X, ADRM1, MT1E, KAT2B, SNAI1, TRPS1, CCR7, RICTOR, VIP, TRIM36, FOXP1, NBR2, LUM, REL, CEACAM5,
ZBTB7A, TXNRD1, SFRP2, HNRNPK, THY1, CDC20, SMARCA4, MUC5B, CREB3L4, CD46, TNFRSF10C, BAG3, NUDCD1, MIR22, RAD52, UGT1A10, FOXO3, HESX1, ERCC4, IFITM1, EVX1, UGT1A4, THBS2, PSMC6, CPA4,
GH2, CCNH, CDKN2D, RBP1, ADM, MTSS1, CALM1, TUBA1A, LIN28B, E2F1, MIR130B, PER2, FOLH1B, BTG3, GSTM2, FGF9, CD151, HLA-DPB2, PIM1, LRIG2, CD59, MIR183, PTPN13, FICD, MAPK14,
ARL17B, DPYD, RPTOR, CTNND2, MYO6, NUPR1, PA2G4, MLANA, LEPR, MYB, RBL2, TTLL12, NUDT11, SARAF, ITGA6, CALM3, CALM2, SIAH2, APOD, TUSC3, ZNF92, NDUFAB1, NDUFS7, CIMAP1A, CDCP1,
HMGN5, ABCC2, EIF5A2, FUT2, ITIH4, ABCC4, CIP2A, MAPK1, PIM2, SLC1A5, HEATR6, NCOA3, RGCC, TNS4, CARM1, GAGE12I, ITGB4, SFRP5, RASL11A, AIFM2, TRMT11, PTER, WNT1, PI3, PLK2,
HIPK3, CCDC181, RHOB, IL2RA, MSN, BMX, PPP1CA, UGT1A5, UGT1A3, TFIP11, HMMR, CXCL16, LAPTM4B, CFAP70, SGK1, SPANXA1, SPANXA2, TP63, SSTR5, EPHA4, HGS, ARHGEF1, YTHDC1, RCC1, AGR3,
WNT11, CAMK2N1, C1QBP, GC, PUM1, RASSF2, PPARA, SPRY2, NDUFA13, AKTIP, VIM, MUC2, PEG3, WEE1, CD79A, GALT, RXRA, GAS6, ZNF350, HSD17B12, CXCR6, CD1C, KLF9, HK2, S100A8,
IKBKB, SEC62, MESD, EHBP1, PLXNB1, ECE1, EPHX3, BIRC7, IFNB1, SERPINA1, SHQ1, CDKN2B, GATA3, GOT2, PLK4, FUT4, DAXX, GAGE1, SREBF1, HNRNPA1, ARHGEF26, VCL, CGB8, TPX2, ADAM17,
S100A4, PSIP1, GRB2, IGLV2-8, MTR, OGFR, UGT1A7, RYK, CHTF8, ELF3, CGB3, MVP, MCM3, USP12, POGLUT1, MYD88, ADAMTS1, PPP2CA, BEX3, VWF, H4C3, H4C2, H4C1, H4C6, H4C5,
H4C4, H4C12, H4C11, H4C9, H4C8, H4C15, SLC5A7, LZTS1, NUMB, FGF4, H4C14, PSAP, HEY1, ITGAV, CDKN3, H4C13, H4C16, CYP2D6, ANP32D, XAGE1B, SRD5A3, EPM2A, CLDN1, ITGB3, NTSR1,
GUSB, MT2A, LGALS8, BTG2, LIF, TMSB15A, CTBP1, DNAJC15, TRIM25, EPHA1, THAP2, TNFRSF11A, FLNA, HMOX1, MAP1LC3B, SERPINB3, GPR68, TNFSF9, ID2, NDC80, EP300, RABAC1, EPO, CTDSP2, PAK4,
PPP2CB, MAP2, HMGB1, SPOCK2, CYP2D7, TWIST2, PCBP1, ACD, GABRE, POSTN, LDHA, MMP13, GATA2, PHF1, UBA52, STK4, MIRLET7B, LYN, EN2, ABCF2, PDIA3, SIX1, MIR185, EPB41L4B, PCDH11Y,
NFKB1, MBD4, SRF, PPM1A, DUSP1, TNFRSF21, SMAD7, TOP2B, ADAR, CXCL10, SERPINB2, OSM, TRIM68, BCCIP, IMPDH2, CATSPERZ, CXCL5, CDCA8, MAGED2, CDKN2C, MAPT, PIP5K1C, CRY2, NBN, H2BC18,
LGALS3BP, AXIN1, SELE, PI16, PPP4C, MIR17, PGK1, H2BC1, H2AZ1, DCN, CTSC, BNIP3, NMBR, XPA, HSPB1, GBX2, FCGR1A, PER1, MMP10, SLC46A2, NSD2, CAPS, MAGEA3, RBBP8, RASA1,
FABP3, FURIN, PTK2, GGT1, KLKP1, MRPL23, STAT5B, AGTR1, LZTS2, ZKSCAN7, PIAS1, NOTCH2NLA, SLC22A3, DPYS, LCN2, SMARCA2, TOP3A, SERPINA4, HSPE1, PRIMA1, HOXA9, PRKD3, ZMYND8, NUDT16, CDC25B,
TM4SF1, PYCR1, GCH1, PRDX2, LCOR, CCL13, EIF5A, CHMP4C, ACE, MFAP5, KCNH8, CD164, PDLIM4, HES5, ATG12, SEMA4F, PEBP4, DHCR24, SOCS2, KMT2A, CLIC3, KRT10, TLK1, PHLPP1, TACC2,
CD163, AHRR, ADIPOR1, TPM4, NDUFS3, CHTF18, PPM1D, ITGA1, INPP4B, LIG4, HOXB7, MACC1, MTRR, CTSK, CCL18, FAF1, IL32, SLC25A26, CDH6, OVGP1, SYNE1, FANCF, TFDP3, RET, HYOU1,
NUCLEOLIN, ESCO1, ZNF77, SPATA19, CGGBP1, MMP11, KIAA1217, GPR45, ELAC1, PSME1, HSPA2, S100A2, SARDH, ERGIC2, ACVR2A, CYP2E1, CA12, MMP16, TNFRSF18, CLSTN1, RRAS, FANCD2, HOXD9, RGS10, CSK,
MIR187, MANEA, VCAM1, HES4, SLCO1B3, GRAMD1B, WNT10B, TYRO3, UGT1A6, MLH3, MIR25, DPP4, GSR, OSMR, BABAM1, PTK6, POR, GARIN1A, CENPV, LRG1, CD55, NOTCH2, RYBP, IGKV3-20, CLPTM1L,
UBE2H, TGFBI, NQO1, FOXP2, TENT4A, WNT7A, CDK7, ELOC, DMTN, MED1, SAT1, SGTA, GPX2, CMTM5, OLFM4, DLC1, FRAT1, RPL39L, HAAO, H2BC26, NEK2, ZNF318, PEG10, SSTR4, MT1A,
LRATD2, MED19, PDGFRL, TERF1, LAMB3, UBE2K, H2BC5, H2BC9, BCL2L2, MELK, LAMP1, DDX5, PCDHA1, SCGB1A1, PART1, EED, EHF, CASP6, GLCE, PRAC1, HSDL1, PTPN3, CCNG1, PSMA7, WWP2,
LRP6, ROBO1, BOC, DDX53, GSDMD, NAT2, FOSB, WIF1, AGO2, UIMC1, MX1, IL1RN, GATA4, SEMA6C, MAPK7, SUMO1, CKS2, APEX1, AFM, BCAR1, NAT1, GH1, CARS1, NDUFS2, ZNF675,
GNB1, TGM2, PRC1, H2BC7, H2BC4, DYRK1B, AGK, MAD2L1P1, SKIL, DCK, FEN1, BAGE2, CISH, NOS3, SPON1, WDFY2, ARAF, NOM1, MAD2L1, IRF1, SLC39A6, ACP2, EPHA3, MAGEA4, THRB,
HS3ST2, HSPA9, TFF1, PRKCD, CARTPT, FZD5, GSTM3, CCR1, PSMC3IP, HTRA2, PIK3IP1, PRSS21, FH, PPEF1, PDPK1, BTN3A2, IGLV2-14, GADD45GIP1, SATB1, ELP1, DHRS2, SMARCC1, PCDH10, CD99, CXCL13,
CNR1, RTN4R, IRS2, CCN3, LARS1, XAF1, MEGF6, AQP8, CCN2, CFL1, ATG7, TRPC1, ADAM15, MAK, CRHR2, NR2F1, SERPINA6, LRRC3B, ITGB6, MANSC1, WNT2, SCRIB, SMAD5, MCCC2, LDOC1,
PRDX5, CAPG, ORM1, MIR19A, GALNT1, GDF9, NID1, PLAT, KLHL24, CCNG2, PRP4K, SERPINF2, HMGCR, KNG1, JAG2, EEF1A1P6, DOC2B, H2AC14, H2AC7

Gene set: reproductive organ cancer
An organ system cancer that is manifested in the reproductive organs. (Human Disease Ontology, DOID_193)
